GATD3 (Homo sapiens): relations recorded in curated interaction databases

GATD3 interacts with AARS2 (BioGRID) [PMID 32877691, 34079125]; AASS (BioGRID) [PMID 32877691]; ABAT (BioGRID) [PMID 35831314]; ABCB7 (BioGRID) [PMID 32877691]; ABHD10 (BioGRID) [PMID 32877691]; ACAD9 (BioGRID) [PMID 32877691]; ACADM (BioGRID) [PMID 32877691]; ACADSB (BioGRID) [PMID 32877691]; ACADVL (BioGRID) [PMID 32877691]; ACAT1 (BioGRID) [PMID 32877691]; ACO2 (BioGRID) [PMID 31536960, 35831314]; ACOT1 (BioGRID) [PMID 32877691]; ACOT2 (BioGRID) [PMID 32877691]; ACOT9 (BioGRID) [PMID 32877691]; ACSS1 (BioGRID) [PMID 32877691]; AFG3L2 (BioGRID) [PMID 32877691]; AGR2 (BioGRID) [PMID 30575818]; AK3 (BioGRID) [PMID 32877691]; AK4 (BioGRID) [PMID 32877691]; AKR1C3 (BioGRID) [PMID 35831314]; ALAS1 (BioGRID) [PMID 32877691]; ALDH2 (BioGRID) [PMID 32877691]; ALDH4A1 (BioGRID) [PMID 31536960, 32877691]; ANGEL2 (BioGRID) [PMID 32877691]; APP (BioGRID) [PMID 21832049].
GATD3 interacts with ATP5F1A (BioGRID) [PMID 32877691]; ATP5F1B (BioGRID) [PMID 32877691]; ATP5F1C (BioGRID) [PMID 32877691]; ATP5F1D (BioGRID) [PMID 32877691]; ATP5F1E (BioGRID) [PMID 27499296]; ATP5IF1 (BioGRID) [PMID 32877691]; ATP5MF-PTCD1 (BioGRID) [PMID 32877691]; ATP5MG (BioGRID) [PMID 32877691]; ATP5PB (BioGRID) [PMID 32877691]; ATP5PD (BioGRID) [PMID 32877691]; ATP5PF (BioGRID) [PMID 32877691]; ATP5PO (BioGRID) [PMID 32877691]; ATPAF1 (BioGRID) [PMID 32877691]; ATPAF2 (BioGRID) [PMID 32877691]; BCKDHA (BioGRID) [PMID 32877691]; BCL2L14 (IntAct/BioGRID) [PMID 30833792]; BCS1L (BioGRID) [PMID 32877691]; BID (BioGRID) [PMID 31536960]; BROX (BioGRID) [PMID 35831314]; C1QBP (BioGRID) [PMID 27499296]; C1orf198 (BioGRID) [PMID 31536960]; C8orf82 (BioGRID) [PMID 32877691]; CARS2 (BioGRID) [PMID 32877691]; CDK5RAP1 (BioGRID) [PMID 32877691]; CFTR (IntAct) [PMID 36012204].
GATD3 interacts with CLIC4 (BioGRID) [PMID 31536960]; CLPP (BioGRID) [PMID 32628020, 32877691]; CLPX (BioGRID) [PMID 32877691]; CLYBL (BioGRID) [PMID 32877691]; CMPK1 (BioGRID) [PMID 31536960]; COPS5 (IntAct) [PMID 35914814]; COQ5 (BioGRID) [PMID 32877691]; COX4I1 (BioGRID) [PMID 31536960, 32877691]; COX5A (BioGRID) [PMID 31536960, 32877691]; COX5B (BioGRID) [PMID 32877691]; CPT2 (BioGRID) [PMID 32877691]; CS (BioGRID) [PMID 32877691, 34079125]; CSNK1D (BioGRID) [PMID 33961781]; CTSB (BioGRID) [PMID 31536960]; DAP3 (BioGRID) [PMID 32877691]; DARS2 (BioGRID) [PMID 32877691]; DBT (BioGRID) [PMID 32877691, 33961781]; DCXR (BioGRID) [PMID 32877691]; DDAH2 (BioGRID) [PMID 31536960]; DDX28 (BioGRID) [PMID 32877691]; DDX50 (BioGRID) [PMID 32877691]; DDX54 (BioGRID) [PMID 32877691]; DHTKD1 (BioGRID) [PMID 32877691]; DHX30 (BioGRID) [PMID 32877691]; DLAT (BioGRID) [PMID 32877691].
GATD3 interacts with DLD (IntAct/BioGRID) [PMID 29128334]; DLST (BioGRID) [PMID 32877691]; DNAJB12 (BioGRID) [PMID 32877691]; DUSP14 (BioGRID) [PMID 33961781]; DUSP19 (BioGRID) [PMID 27432908]; DUSP4 (BioGRID) [PMID 27432908]; DYNLRB1 (BioGRID) [PMID 28718761]; EARS2 (BioGRID) [PMID 32877691]; ECH1 (BioGRID) [PMID 27499296, 32877691]; ECHS1 (BioGRID) [PMID 32877691]; ECI2 (BioGRID) [PMID 32877691]; ECSIT (BioGRID) [PMID 32877691]; EIF6 (BioGRID) [PMID 24981860]; ELAC2 (BioGRID) [PMID 32877691]; ENO1 (BioGRID) [PMID 31536960]; ERAL1 (BioGRID) [PMID 32877691]; ERLIN2 (BioGRID) [PMID 32877691]; ETFA (BioGRID) [PMID 32877691]; ETFB (BioGRID) [PMID 32877691]; ETHE1 (BioGRID) [PMID 31536960]; FASTKD2 (BioGRID) [PMID 32877691]; FASTKD5 (BioGRID) [PMID 32877691]; FBXW7 (BioGRID) [PMID 33658012]; FDX1 (BioGRID) [PMID 32877691]; FECH (BioGRID) [PMID 32877691].
GATD3 interacts with FLAD1 (BioGRID) [PMID 32877691]; FRA10AC1 (IntAct/HPRD) [PMID 16169070]; FXN (BioGRID) [PMID 31536960]; GADD45GIP1 (BioGRID) [PMID 32877691]; GARS1 (BioGRID) [PMID 32877691]; GATB (BioGRID) [PMID 32877691]; GATC (BioGRID) [PMID 32877691]; GCDH (BioGRID) [PMID 32877691]; GFM1 (BioGRID) [PMID 32877691]; GLRX5 (BioGRID) [PMID 31536960]; GLS (BioGRID) [PMID 26186194, 32877691]; GLTP (BioGRID) [PMID 35831314]; GLUD1 (BioGRID) [PMID 32877691]; GLUD2 (BioGRID) [PMID 33961781]; GRHPR (BioGRID) [PMID 31536960]; GRPEL1 (BioGRID) [PMID 32877691]; GRSF1 (BioGRID) [PMID 32877691]; GSTK1 (BioGRID) [PMID 32877691]; GSTO1 (BioGRID) [PMID 35831314]; GSTP1 (BioGRID) [PMID 31536960]; GTF2E2 (IntAct/BioGRID) [PMID 28514442, 33961781]; GTPBP10 (BioGRID) [PMID 32877691]; GTPBP3 (BioGRID) [PMID 32877691]; GTPBP6 (BioGRID) [PMID 32877691]; GUF1 (BioGRID) [PMID 32877691].
GATD3 interacts with H1-5 (BioGRID) [PMID 33961781]; H2AC20 (BioGRID) [PMID 33961781]; HADH (BioGRID) [PMID 31536960, 32877691]; HADHA (BioGRID) [PMID 32877691]; HARS2 (BioGRID) [PMID 32877691]; HIBCH (BioGRID) [PMID 32877691]; HINT1 (BioGRID) [PMID 31536960]; HINT2 (BioGRID) [PMID 31536960, 32877691]; HMGCL (BioGRID) [PMID 35831314]; HNF4A (BIND) [PMID 14988562]; HNRNPAB (BioGRID) [PMID 32877691]; HNRNPH1 (BioGRID) [PMID 26760575]; HNRNPL (BioGRID) [PMID 32877691]; HNRNPUL1 (BioGRID) [PMID 32877691]; HSD17B10 (BioGRID) [PMID 32877691]; HSDL2 (BioGRID) [PMID 32877691]; HSPD1 (BioGRID) [PMID 32877691]; HSPE1 (BioGRID) [PMID 32877691]; IARS2 (BioGRID) [PMID 32877691]; IBA57 (BioGRID) [PMID 32877691]; IDH2 (BioGRID) [PMID 31536960, 32877691]; IDH3A (BioGRID) [PMID 32877691]; IDH3B (BioGRID) [PMID 32877691]; IDI1 (BioGRID) [PMID 35831314]; IMMT (BioGRID) [PMID 32877691].
GATD3 interacts with IRF2 (IntAct/BioGRID) [PMID 30833792]; JMJD6 (IntAct/BioGRID) [PMID 24981860]; KDM4C (IntAct/BioGRID) [PMID 24981860]; KGD4 (BioGRID) [PMID 32877691]; LACTB2 (BioGRID) [PMID 31536960]; LAP3 (BioGRID) [PMID 31536960]; LARS2 (BioGRID) [PMID 32877691]; LETM1 (BioGRID) [PMID 32877691]; LONP1 (BioGRID) [PMID 32877691]; LRPPRC (BioGRID) [PMID 32877691]; LRRC15 (BioGRID) [PMID 33961781]; LUC7L (BioGRID) [PMID 32877691]; LYPLAL1 (BioGRID) [PMID 32877691]; LYRM4 (BioGRID) [PMID 32877691]; LYRM7 (BioGRID) [PMID 32877691]; MAP2K2 (IntAct) [PMID 32707033]; MDH1 (BioGRID) [PMID 35831314]; MDH2 (BioGRID) [PMID 32877691]; ME2 (BioGRID) [PMID 32877691]; MED20 (IntAct/BioGRID) [PMID 25281560]; METTL15 (BioGRID) [PMID 32877691]; MGME1 (BioGRID) [PMID 32877691]; MGST3 (IntAct) [PMID 29568061]; MMAB (BioGRID) [PMID 32877691]; MPST (BioGRID) [PMID 31536960].
GATD3 interacts with MRM1 (BioGRID) [PMID 29568061]; MRM3 (BioGRID) [PMID 32877691]; MRPL1 (BioGRID) [PMID 32877691]; MRPL10 (BioGRID) [PMID 32877691]; MRPL12 (BioGRID) [PMID 32877691]; MRPL13 (BioGRID) [PMID 32877691]; MRPL14 (BioGRID) [PMID 32877691]; MRPL15 (BioGRID) [PMID 32877691]; MRPL16 (BioGRID) [PMID 32877691]; MRPL17 (BioGRID) [PMID 32877691]; MRPL18 (BioGRID) [PMID 32877691]; MRPL19 (BioGRID) [PMID 32877691]; MRPL2 (BioGRID) [PMID 32877691]; MRPL20 (BioGRID) [PMID 32877691]; MRPL21 (BioGRID) [PMID 32877691]; MRPL22 (BioGRID) [PMID 27499296, 32877691]; MRPL23 (BioGRID) [PMID 32877691]; MRPL24 (BioGRID) [PMID 32877691]; MRPL27 (BioGRID) [PMID 32877691]; MRPL28 (BioGRID) [PMID 32877691]; MRPL3 (BioGRID) [PMID 32877691]; MRPL32 (BioGRID) [PMID 32877691]; MRPL37 (BioGRID) [PMID 32877691]; MRPL38 (BioGRID) [PMID 32877691]; MRPL39 (BioGRID) [PMID 32877691].
GATD3 interacts with MRPL4 (BioGRID) [PMID 32877691]; MRPL40 (BioGRID) [PMID 32877691]; MRPL41 (BioGRID) [PMID 32877691]; MRPL42 (BioGRID) [PMID 32877691]; MRPL43 (BioGRID) [PMID 32877691]; MRPL44 (BioGRID) [PMID 32877691]; MRPL45 (BioGRID) [PMID 32877691]; MRPL46 (BioGRID) [PMID 32877691]; MRPL47 (BioGRID) [PMID 32877691]; MRPL48 (BioGRID) [PMID 32877691]; MRPL49 (BioGRID) [PMID 32877691]; MRPL50 (BioGRID) [PMID 32877691]; MRPL52 (BioGRID) [PMID 32877691]; MRPL53 (BioGRID) [PMID 32296183, 32877691]; MRPL55 (BioGRID) [PMID 32877691]; MRPL57 (BioGRID) [PMID 32877691]; MRPL58 (BioGRID) [PMID 32877691]; MRPL9 (BioGRID) [PMID 32877691]; MRPS10 (BioGRID) [PMID 32877691]; MRPS11 (BioGRID) [PMID 32877691]; MRPS14 (BioGRID) [PMID 32877691]; MRPS16 (BioGRID) [PMID 32877691]; MRPS17 (BioGRID) [PMID 32877691]; MRPS18A (BioGRID) [PMID 32877691]; MRPS18B (BioGRID) [PMID 32877691].
GATD3 interacts with MRPS18C (BioGRID) [PMID 32877691]; MRPS2 (BioGRID) [PMID 32877691]; MRPS22 (BioGRID) [PMID 32877691]; MRPS23 (BioGRID) [PMID 32877691]; MRPS24 (BioGRID) [PMID 32877691]; MRPS25 (BioGRID) [PMID 32877691]; MRPS26 (BioGRID) [PMID 32877691]; MRPS27 (BioGRID) [PMID 32877691]; MRPS28 (BioGRID) [PMID 32877691]; MRPS30 (BioGRID) [PMID 32877691]; MRPS31 (BioGRID) [PMID 32877691]; MRPS33 (BioGRID) [PMID 32877691]; MRPS34 (BioGRID) [PMID 32877691]; MRPS35 (BioGRID) [PMID 32877691]; MRPS5 (BioGRID) [PMID 32877691]; MRPS6 (BioGRID) [PMID 32877691]; MRPS7 (BioGRID) [PMID 32877691]; MRPS9 (BioGRID) [PMID 32877691]; MRS2 (BioGRID) [PMID 32877691]; MT-CO2 (BioGRID) [PMID 32877691]; MT-ND1 (BioGRID) [PMID 32877691]; MTERF3 (BioGRID) [PMID 32877691]; MTFMT (BioGRID) [PMID 27499296]; MTHFD1L (BioGRID) [PMID 32877691]; MTHFD2 (BioGRID) [PMID 32877691].
GATD3 interacts with MTIF2 (BioGRID) [PMID 32877691]; MTNAP1 (BioGRID) [PMID 32877691]; MTO1 (BioGRID) [PMID 32877691]; MTPAP (BioGRID) [PMID 32877691]; MTPN (BioGRID) [PMID 31536960]; MTRF1 (BioGRID) [PMID 32877691]; MTRF1L (BioGRID) [PMID 32877691]; MYCN (BioGRID) [PMID 35013218]; MYDGF (BioGRID) [PMID 35831314]; NARS2 (BioGRID) [PMID 32877691]; NDUFA12 (BioGRID) [PMID 32877691]; NDUFA2 (BioGRID) [PMID 32877691]; NDUFA5 (BioGRID) [PMID 32877691]; NDUFA6 (BioGRID) [PMID 32877691]; NDUFA7 (BioGRID) [PMID 32877691]; NDUFA9 (BioGRID) [PMID 32877691]; NDUFAB1 (BioGRID) [PMID 31536960, 32877691]; NDUFAF1 (BioGRID) [PMID 32877691]; NDUFAF2 (BioGRID) [PMID 32877691]; NDUFAF3 (BioGRID) [PMID 32877691]; NDUFAF4 (BioGRID) [PMID 32877691]; NDUFAF5 (BioGRID) [PMID 32877691]; NDUFAF7 (BioGRID) [PMID 32877691]; NDUFB10 (BioGRID) [PMID 32877691]; NDUFS1 (BioGRID) [PMID 32877691].
GATD3 interacts with NDUFS2 (BioGRID) [PMID 32877691]; NDUFS3 (BioGRID) [PMID 32877691]; NDUFS4 (BioGRID) [PMID 32877691]; NDUFS6 (BioGRID) [PMID 32877691]; NDUFS7 (BioGRID) [PMID 32877691]; NDUFS8 (BioGRID) [PMID 32877691]; NDUFV1 (BioGRID) [PMID 32877691]; NDUFV2 (BioGRID) [PMID 32877691]; NDUFV3 (BioGRID) [PMID 32877691]; NENF (BioGRID) [PMID 31536960]; NFS1 (BioGRID) [PMID 32877691]; NFU1 (BioGRID) [PMID 32877691]; NIPSNAP1 (BioGRID) [PMID 32877691]; NIT1 (BioGRID) [PMID 27499296]; NME4 (BioGRID) [PMID 32877691]; NNT (BioGRID) [PMID 32877691]; NOA1 (BioGRID) [PMID 32877691]; NOS2 (BioGRID) [PMID 31536960]; NT5C3A (IntAct/BioGRID) [PMID 30833792]; NT5DC2 (BioGRID) [PMID 32877691]; NUDT19 (BioGRID) [PMID 32877691]; OAT (BioGRID) [PMID 32877691]; OGDH (BioGRID) [PMID 32877691]; OXA1L (BioGRID) [PMID 32877691]; OXCT1 (BioGRID) [PMID 32877691].
GATD3 interacts with PAM16 (BioGRID) [PMID 32877691]; PARK7 (BioGRID) [PMID 31536960]; PAX6 (IntAct) [PMID 35914814]; PCK2 (BioGRID) [PMID 32877691]; PDE12 (BioGRID) [PMID 32877691]; PDHA1 (BioGRID) [PMID 32877691, 34079125]; PDHB (BioGRID) [PMID 32877691]; PDHX (BioGRID) [PMID 32877691]; PDK1 (IntAct/BioGRID) [PMID 29568061, 32877691]; PDK3 (BioGRID) [PMID 32877691]; PDP1 (BioGRID) [PMID 31536960]; PDPR (BioGRID) [PMID 32877691]; PGM1 (BioGRID) [PMID 35831314]; PGM2 (BioGRID) [PMID 35831314]; PHB1 (BioGRID) [PMID 32877691]; PHB2 (BioGRID) [PMID 32877691]; PHYHIPL (BioGRID) [PMID 27499296]; PITRM1 (BioGRID) [PMID 27499296]; PJA1 (BioGRID) [PMID 21461837]; PLCD1 (BioGRID) [PMID 33961781]; PLEKHA4 (BioGRID) [PMID 31091453]; PMPCA (BioGRID) [PMID 31536960, 32877691]; PNP (BioGRID) [PMID 24981860]; PNPLA8 (BioGRID) [PMID 32877691]; PNPT1 (BioGRID) [PMID 32877691].
GATD3 interacts with POLDIP2 (BioGRID) [PMID 31536960, 32877691]; POLG (BioGRID) [PMID 32877691]; POLRMT (BioGRID) [PMID 32877691]; PPA2 (BioGRID) [PMID 31536960, 32877691]; PPM1K (BioGRID) [PMID 27499296]; PRDX2 (BioGRID) [PMID 31536960]; PRDX3 (BioGRID) [PMID 32877691]; PRDX5 (BioGRID) [PMID 31536960]; PRDX6 (BioGRID) [PMID 31536960]; PREPL (BioGRID) [PMID 32877691]; PRKCZ (IntAct) [PMID 32707033]; PRKD2 (BioGRID) [PMID 30652415]; PRORP (BioGRID) [PMID 32877691]; PSAP (BioGRID) [PMID 31536960]; PTCD3 (BioGRID) [PMID 32877691]; PTPMT1 (BioGRID) [PMID 32877691]; PUS1 (BioGRID) [PMID 32877691]; PYCR1 (BioGRID) [PMID 32877691]; PYCR2 (BioGRID) [PMID 32877691]; QRSL1 (BioGRID) [PMID 32877691]; RAB11FIP5 (BioGRID) [PMID 31536960]; RANBP9 (IntAct) [PMID 35914814]; RARS2 (BioGRID) [PMID 32877691]; RBFA (BioGRID) [PMID 32877691]; RECQL4 (BioGRID) [PMID 29229926].
GATD3 interacts with RIPK4 (IntAct) [PMID 32707033]; RTN4IP1 (BioGRID) [PMID 32877691]; SAR1B (BioGRID) [PMID 35271311]; SDHA (BioGRID) [PMID 32877691]; SDHAF3 (BioGRID) [PMID 32877691]; SDHB (BioGRID) [PMID 32877691]; SELENBP1 (BioGRID) [PMID 33961781]; SHMT2 (BioGRID) [PMID 32877691]; SLC30A9 (BioGRID) [PMID 32877691]; SLIRP (BioGRID) [PMID 32877691]; SNRNP70 (IntAct) [PMID 35914814]; SPR (BioGRID) [PMID 31536960, 35831314]; SPRYD4 (BioGRID) [PMID 32877691]; SRI (BioGRID) [PMID 31536960]; SSBP1 (BioGRID) [PMID 32877691]; STOML2 (BioGRID) [PMID 32877691]; SUCLA2 (BioGRID) [PMID 32877691]; SUCLG1 (BioGRID) [PMID 32877691]; SUCLG2 (BioGRID) [PMID 32877691]; SUPV3L1 (BioGRID) [PMID 32877691]; TACO1 (BioGRID) [PMID 32877691]; TAF1 (IntAct) [PMID 35914814]; TARS2 (BioGRID) [PMID 32877691]; TBCA (BioGRID) [PMID 31536960]; TBRG4 (BioGRID) [PMID 32877691].
GATD3 interacts with TFAM (BioGRID) [PMID 32877691]; THEM4 (BioGRID) [PMID 32877691]; THG1L (BioGRID) [PMID 32877691]; THNSL1 (BioGRID) [PMID 32877691]; TIMM44 (BioGRID) [PMID 32877691]; TNFRSF10A (IntAct/BioGRID) [PMID 30833792]; TPI1 (BioGRID) [PMID 31536960]; TPP1 (BioGRID) [PMID 31536960]; TRIM28 (BioGRID) [PMID 29955894]; TRIM67 (BioGRID) [PMID 36215168]; TRMT10C (BioGRID) [PMID 32877691]; TRMT11 (BioGRID) [PMID 32877691]; TRMT5 (BioGRID) [PMID 32877691]; TRMT61B (BioGRID) [PMID 32877691]; TSFM (BioGRID) [PMID 32877691]; TWNK (BioGRID) [PMID 32877691]; TXNDC12 (BioGRID) [PMID 31536960]; UCHL1 (BioGRID) [PMID 31536960]; UQCC1 (BioGRID) [PMID 32877691]; VARS2 (BioGRID) [PMID 32877691]; VWA8 (BioGRID) [PMID 32877691]; WARS2 (BioGRID) [PMID 32877691]; YARS2 (BioGRID) [PMID 32877691]; ZRANB1 (BioGRID) [PMID 35944360].